Organism: Mus musculus
Source: miEAA, GO Annotations indirect mature

microRNAs (1):
- mmu-miR-15a-5p

microRNA set: lipophagy (GO:0061724)
